Organism: Homo sapiens
Source: Harmonizome dataset HuGE Navigator Gene-Phenotype Associations
Set type: phenotype
Association: gene-phenotype associations by automated GWAS curation
Measurement: genetic association by text-mining

Genes (46):
CARD8, CCL2, CD14, CD93, CFTR, CTLA4, CXCL8, CYP3A5, FCGR2A, FCN1, FCN2, FCN3, HLA-DQB1, HLA-DRB1, HLA-E, IFNG, IL10, IL1A, IL1B, IL1RN, IL4R, IL6, KIR2DL2, KIR2DS1, LBP,
MASP1, MASP2, MBL2, MDM2, NOD2, NOS3, PTPN22, SERPINA1, SIGIRR, TGFB1, TLR1, TLR10, TLR2, TLR3, TLR4, TLR5, TLR6, TLR7, TLR8, TLR9, TNF

Gene list: Bacterial Infections
